Organism: Mus musculus
Source: Gene Ontology annotations
Aspect: biological process
Evidence codes: IBA biological aspect of ancestor; IEA electronic annotation; IMP mutant phenotype; ISO sequence orthology; ISS sequence or structural similarity

Genes annotated directly (3):
- Ebag9 (estrogen receptor-binding fragment-associated gene 9): acts upstream of or within, IMP (occurs in CD8-positive, alpha-beta T cell) PMID:35482418
- Cd70 (CD70 antigen): involved in, ISS; IBA; IEA; ISO
- Cd27 (CD27 antigen): involved in, ISS; IEA; ISO

GO term: adaptive immune memory response involving T cells and B cells
An immune response mediated by reactivated memory T cells and B cells and directed against a previously encountered antigen, being quicker and quantitatively better compared with the primary response.
Identifier: GO:0090717
Parent terms: is a adaptive immune response based on somatic recombination of immune receptors built from immunoglobulin superfamily domains; is a adaptive immune memory response
